Organism: Rattus norvegicus
Source: Gene Ontology annotations
Aspect: molecular function
Evidence codes: IBA biological aspect of ancestor; IDA direct assay; IEA electronic annotation; IGI genetic interaction; IMP mutant phenotype; ISO sequence orthology; ISS sequence or structural similarity; NAS non-traceable author statement

Genes annotated directly (16):
- Chrna1 (cholinergic receptor nicotinic alpha 1 subunit): contributes to, IEA; ISO | enables, IDA PMID:1702709; IDA PMID:22461452; IEA; ISO
- Chrna10 (cholinergic receptor nicotinic alpha 10 subunit): contributes to, IBA; IEA; ISO | enables, IEA
- Chrna2 (cholinergic receptor nicotinic alpha 2 subunit): contributes to, ISO | enables, IDA PMID:2832952; IEA; ISO
- Chrna3 (cholinergic receptor nicotinic alpha 3 subunit): contributes to, ISO | enables, IMP PMID:11297818; IGI with Chrnb2 (occurs in hippocampal neuron; occurs in plasma membrane raft) PMID:21540349; IEA; ISO
- Chrna4 (cholinergic receptor nicotinic alpha 4 subunit): contributes to, ISO | enables, IMP PMID:11259617; IDA PMID:12202488; IDA PMID:22593584; IDA PMID:9882698; 2 more
- Chrna5 (cholinergic receptor nicotinic alpha 5 subunit): contributes to, ISO | enables, IMP PMID:11297818; IMP PMID:12814364; IEA
- Chrna6 (cholinergic receptor nicotinic alpha 6 subunit): contributes to, IBA; ISO | enables, IEA; ISS; ISO
- Chrna7 (cholinergic receptor nicotinic alpha 7 subunit): contributes to, ISO | enables, IDA PMID:11222635; IMP PMID:11259617; IMP PMID:11297818; IDA PMID:12069582; 7 more
- Chrna9 (cholinergic receptor nicotinic alpha 9 subunit): contributes to, ISO | enables, IDA PMID:7954834; IEA; ISO
- Chrnb1 (cholinergic receptor nicotinic beta 1 subunit): contributes to, IEA; ISO | enables, IDA PMID:1702709; IDA PMID:22461452; IEA; ISO
- Chrnb2 (cholinergic receptor nicotinic beta 2 subunit): contributes to, ISO | enables, IMP PMID:11259617; IDA PMID:11956333; IGI with UniProtKB:P04757 (occurs in hippocampal neuron; occurs in plasma membrane raft) PMID:21540349; IEA; 1 more
- Chrnb3 (cholinergic receptor nicotinic beta 3 subunit): contributes to, IBA; ISO | enables, IEA
- Chrnb4 (cholinergic receptor nicotinic beta 4 subunit): contributes to, IBA; ISO | enables, IEA; ISO
- Chrnd (cholinergic receptor nicotinic delta subunit): contributes to, IEA; ISO | enables, IDA PMID:1702709; IDA PMID:22461452; IEA; ISO
- Chrne (cholinergic receptor nicotinic epsilon subunit): contributes to, ISO | enables, IDA PMID:22461452; IEA
- Chrng (cholinergic receptor nicotinic gamma subunit): enables, IDA PMID:1702709; IDA PMID:22461452; IEA; ISO

Complexes and other annotated entities (7):
- Neuronal nicotinic acetylcholine receptor complex, alpha7: enables, IDA PMID:19176801
- Neuronal nicotinic acetylcholine receptor complex, alpha9-alpha10: enables, IDA PMID:25193338
- Neuronal nicotinic acetylcholine receptor complex, alpha7-beta2: enables, IDA PMID:19176801
- Muscle-type nicotinic acetylcholine receptor complex, alpha1-beta1-delta-gamma: enables, NAS PMID:21480901
- Neuronal nicotinic acetylcholine receptor complex, alpha3-alpha6-beta2-beta3: enables, ISS
- Neuronal nicotinic acetylcholine receptor complex, alpha9: enables, IDA PMID:25193338
- Neuronal nicotinic acetylcholine receptor complex, alpha3-beta4: enables, IDA PMID:15247319

GO term: acetylcholine-gated monoatomic cation-selective channel activity
Selectively enables the transmembrane transfer of a cation by a channel that opens upon binding acetylcholine.
Identifier: GO:0022848
Synonyms: acetylcholine-activated cation-selective channel activity; acetylcholine-gated cation channel activity; ionotropic acetylcholine receptor activity; nAChR; nicotinergic acetylcholine receptor activity; nicotinic acetylcholine-activated cation-selective channel activity
Parent terms: is a excitatory extracellular ligand-gated monoatomic ion channel activity; is a postsynaptic neurotransmitter receptor activity; is a ligand-gated monoatomic cation channel activity; is a transmitter-gated monoatomic ion channel activity involved in regulation of postsynaptic membrane potential
